Organism: Homo sapiens
Source: DGIdb

Targets (12):
- BRCA2 (BRCA2 DNA repair associated): CGI, CIViC, ClearityFoundationBiomarkers
- PARP1 (poly(ADP-ribose) polymerase 1): inhibitor, other/unknown; CancerCommons, ChEMBL, ClearityFoundationClinicalTrial, MyCancerGenome, MyCancerGenomeClinicalTrial, TALC, TTD
- PARP2 (poly(ADP-ribose) polymerase 2): inhibitor, other/unknown; CancerCommons, ChEMBL, ClearityFoundationClinicalTrial, MyCancerGenome, MyCancerGenomeClinicalTrial, TALC
- ATM (ATM serine/threonine kinase): ClearityFoundationBiomarkers, JAX-CKB
- CDK12 (cyclin dependent kinase 12): JAX-CKB
- BRCA1 (BRCA1 DNA repair associated): CGI, CIViC, ClearityFoundationBiomarkers
- PTEN (phosphatase and tensin homolog): JAX-CKB
- ARID1A (AT-rich interaction domain 1A): JAX-CKB
- IDH1 (isocitrate dehydrogenase (NADP(+)) 1): JAX-CKB
- PARP3 (poly(ADP-ribose) polymerase family member 3): inhibitor; ChEMBL
- ATR (ATR checkpoint kinase): ClearityFoundationBiomarkers
- MYCN (MYCN proto-oncogene, bHLH transcription factor): CIViC

Compound: VELIPARIB
